Set: NCIH2122
Species: Homo sapiens
Database: Harmonizome dataset Achilles Cell Line Gene Essentiality Profiles
Set type: cell line
Association: gene-cell line associations by sensitivity of cell line to gene knockdown
Measurement: relative cell proliferation

Increased fitness (197):
TAF11 ZNF420 CD302 ENPP2 ZNF93 TOX2 ZNF117 TPM3 KCMF1 DCP1B OR8G5 TRIM63 PTPN1 RAP1B APC ZNF681 EPB41 EIF4B TAF13 LOC100508408 AHR SDR9C7 WNT5A GTF3C1 LBP
RPS6KA4 CD200R1 ENPP6 CRK AP3S1 MAN2A1 APOA5 SLC13A1 TMED10 UBE2E3 HYAL1 MAPK14 SREBF1 PRMT6 GPA33 EIF4A3 PDXK CST4 KCNB2 TRA2A ZNF207 AGA PRTN3 CLEC3B ATP2B1
NDUFS1 DHTKD1 TCEA3 MICAL3 GPR107 OR1E1 H2BW2 DOCK5 NAA20 DBN1 ANXA3 DNAJC6 MST1R C1RL CUL3 PSMB2 SGK1 TNFSF11 PLPP2 SNAPC2 UFC1 CD72 AKT1 PTDSS1 SBNO1
PRPSAP2 RNPEP F2 ARHGAP15 D2HGDH IPMK CAMK1 PDPK1 CSNK1E CPB2 XPNPEP3 AASDHPPT ZNF253 EPHA7 IRX5 PAPPA2 VILL PKN3 C1QBP RAB9A TCF20 KISS1 DFFA USP18 ERBB3
PMF1 RPS6KA1 EPX RHO NMBR MRPS21 SIRPA EBF1 SPTLC1 COXFA4L2 TLR6 SLC13A3 IL2RB PLSCR3 PHOX2A LDHA PCK1 MYBPH KCNH8 SNRNP70 WNK3 ACVR1 ELP3 RPS13 DPRX
CNBP BBS1 ACTR2 TOP1 PLK3 UBE2H SLC4A1 BCAR3 MAP3K2 MGMT RABIF MRPS28 RBM47 ZNF773 SLC16A1 PMF1-BGLAP ARIH1 SIAE STAT3 SOX4 TRNT1 MTMR1 OXSR1 TAS2R5 LIG1
PRPF19 NMNAT1 ZNF610 DHFR CHML SYNPR ZFP37 ARPC2 S100A6 GRK4 PPFIA3 JMJD1C MYO3B RPSAP9 KYNU EPB41L1 ITGAV ADSS1 NRIP3 MSANTD2 PSAT1 CBL CBLL2 FREM1 ATP6V1B1
SEM1 SSTR1 HLA-C MRPL38 CHEK2 PDCL3 CDKL1 ARL1 TCF7 SSTR2 RPL37 TRIP10 FYN PBX2 PSKH2 TAS2R4 CD58 NRL FBXO15 TMEM14A FCRLA HMMR

Decreased fitness (216):
PPP1R9A, PGAP1, ABCA7, SLC4A7, SCYL3, SLIT2, EHBP1, CACNB4, GLS, ABCB5, RYR1, LTBP4, SLCO4A1, MED30, AKR1C3, RHCE, STX4, PPIH, C5, RAC3, TMOD4, HLA-DQB2, PTBP3, SEC24B, NUTF2,
DBH, RAPGEF4, HRG, YWHAB, BRIP1, TGFB2, DIAPH2, RFX1, ATP8B1, TRIM6, BCAS2, LOC93432, SLC35E2B, ARRB1, IGFBP4, MARF1, GJA5, ZNF91, BPNT2, SCN2A, FBXL20, SLC4A9, RAB6B, KLK15, OR10A5,
TNP1, SLC7A5, CACNA1I, FZD4, DDX50, KLHL9, CYP2B6, FBP2, SLCO2A1, PEG3, OR51F2, PBX1, ACP7, PEDS1, PLXNA4, TAS2R60, RASL11B, SYCP2L, ETV7, BST2, NR6A1, SLC5A9, ARAP1, ARSJ, PSMA8,
FCGR2B, UTP4, EGLN2, DGCR2, KCNJ4, SHLD2, GSTP1, RUNDC3A, GUCA1A, RXFP4, MARCO, CACNA2D4, RAB31, FERMT1, RASL10B, PAQR3, EIF4G1, HOXC5, GEN1, DNASE2B, PADI3, CYP4F22, PLSCR1, SULT4A1, PEX12,
PRDX6, SORCS3, PLAGL1, PLS3, CD81, DHRS13, PSME1, HLA-E, TRPM5, AP1G1, KRT3, TOPBP1, ANKRD49, GALNT6, CHERP, LSR, MICA, MED28, FCGR2A, SECISBP2L, AKIP1, HS6ST3, DIDO1, RNF146, PSMD5,
PDE7B, HARS2, USP9X, MAN2B2, CETP, TRPV3, ATR, NME1-NME2, TFAP4, CIC, KCNH3, ADAM21, TNFSF12, POLDIP3, IMPDH2, DLST, SEC24D, RECQL4, SLC22A12, CLCN1, MNX1, ART5, AP3S2, HTRA4, BRAP,
SPATS2L, CUL9, UBA3, BRCA1, ZNF101, RHOG, DDB2, KCNK10, TNFSF12-TNFSF13, PRR15L, TUBA3C, MAGI1, ARID1A, SLC23A1, RNF7, AQP12A, PGM1, PMS2, ATRX, RAB23, ITGA9, VPS11, EPHA8, ANK2, DCLRE1C,
CPPED1, NEFL, ZNF35, MAP3K4, RALBP1, BMP15, EPS15L1, GFUS, ANOS1, IKZF4, GUCY1A2, CLDN14, CAMK1D, DRAP1, RING1, PRKDC, GIPR, NDUFB2, SLC25A15, SIRT4, TFAP2E, SEPTIN3, PGM3, AMPD3, VPS13D,
NRDC, MCHR2, CYB5A, TNFRSF19, ADGRE3, EYS, DNAI7, CENPA, ATF6, FOXA1, QRSL1, TSTD2, CNOT7, FOXD1, STRADA, PTER
